GO term: amino acid transmembrane transporter activity
Species: Arabidopsis thaliana
Database: Gene Ontology annotations
Description: Enables the transfer of amino acids from one side of a membrane to the other. Amino acids are organic molecules that contain an amino group and a carboxyl group.
Identifier: GO:0015171
Synonyms: amino acid permease activity
Parent terms: is a transmembrane transporter activity
Child terms with annotated genes: glutamate-gated receptor activity (1); acidic amino acid transmembrane transporter activity (16); basic amino acid transmembrane transporter activity (10); neutral L-amino acid transmembrane transporter activity (19); L-amino acid transmembrane transporter activity (34); gamma-aminobutyric acid transmembrane transporter activity (2)
Aspect: molecular function
Evidence codes: IBA biological aspect of ancestor; IDA direct assay; IEA electronic annotation; IMP mutant phenotype; ISS sequence or structural similarity; TAS traceable author statement

Genes annotated directly (15):
- AAP1 (amino acid permease 1): enables, IMP PMID:17419840
- AT5G41800 (Transmembrane amino acid transporter family protein): enables, IDA PMID:39058302; IBA
- LHT1 (lysine histidine transporter 1): enables, IMP PMID:16816136
- SIAR1 (nodulin MtN21 /EamA-like transporter family protein): enables, IDA PMID:22312005
- PUMP1 (plant uncoupling mitochondrial protein 1): enables, IDA PMID:29371401; IEA
- AAP3 (amino acid permease 3): enables, ISS PMID:7608199
- UMAMIT30 (nodulin MtN21 /EamA-like transporter family protein): enables, IMP PMID:41507771
- OEP16-1 (outer plastid envelope protein 16-1): enables, IMP PMID:22155670; IBA
- AAT1 (amino acid transporter 1): enables, IMP PMID:24895758; IDA PMID:8618839; IBA
- CAT6 (cationic amino acid transporter 6): enables, IDA PMID:17052324; IBA
- ATOEP16-2 (Mitochondrial import inner membrane translocase subunit Tim17/Tim22/Tim23 family protein): enables, IMP PMID:22155670; IBA
- AUX1 (Transmembrane amino acid transporter family protein): enables, IBA; ISS PMID:9484486
- UCP2 (uncoupling protein 2): enables, IDA PMID:29371401; IEA
- CAT8 (cationic amino acid transporter 8): enables, IDA PMID:20111724; IBA
- AAP5 (amino acid permease 5): enables, TAS PMID:7608199

Genes annotated directly: enables, IBA (25):
- AT5G02180 (Transmembrane amino acid transporter family protein)
- LAX3 (uncharacterized protein)
- AT5G15240 (Transmembrane amino acid transporter family protein)
- AT2G41190 (Transmembrane amino acid transporter family protein)
- CAT9 (cationic amino acid transporter 9)
- AAP4 (amino acid permease 4)
- AT3G54830 (Transmembrane amino acid transporter family protein)
- AT1G25530 (Transmembrane amino acid transporter family protein)
- LAX2 (uncharacterized protein)
- CAT5 (cationic amino acid transporter 5)
- AAP2 (amino acid permease 2)
- CAT4 (cationic amino acid transporter 4)
- AT5G02170 (Transmembrane amino acid transporter family protein)
- AT3G09330 (Transmembrane amino acid transporter family protein)
- AT1G47670 (Transmembrane amino acid transporter family protein)
- AT3G09340 (Transmembrane amino acid transporter family protein)
- AT2G39130 (Transmembrane amino acid transporter family protein)
- CAT2
- CAT7 (cationic amino acid transporter 7)
- AT3G28960 (Transmembrane amino acid transporter family protein)
- LAX1 (uncharacterized protein)
- AT1G71680 (Transmembrane amino acid transporter family protein)
- LHT7 (LYS/HIS transporter 7)
- AT5G16740 (Transmembrane amino acid transporter family protein)
- CAT3

Shown not to apply (1):
- AAP7 (amino acid permease 7): enables, IDA PMID:7608199

Further genes annotated to more specific terms (36):
AT1G80510, AT1G61270, ProT3, BOU, AT1G48640, AT2G40420, UMAMIT11, PROT2, LCD1, AT2G42005, BAC2, DiT2.2, LHT2, AT3G30390, AT1G08230, RER1, MBAC1, UMAMIT28, ANT1, AT5G38820, PROT1, UMAMIT14, UMAMIT44, AAP6, AT4G20100,
AAP8, AT3G56200, AT5G40670, GLR3.3, BAT1, UMAMIT29, AT5G65990, AT1G67640, AT4G38250, AT3G01760, DIT2.1
